GO term: dihydroneopterin triphosphate pyrophosphohydrolase activity
Species: Arabidopsis thaliana
Database: Gene Ontology annotations
Description: Catalysis of the reaction: dihydroneopterin triphosphate = dihydroneopterin phosphate + diphosphate.
Identifier: GO:0019177
Parent terms: is a pyrophosphatase activity
Aspect: molecular function
Evidence codes: IDA direct assay; IEA electronic annotation

Genes annotated directly (1):
- NUDX1 (nudix hydrolase 1): enables, IDA PMID:15611104; IEA
